# uterine fibroid

Organism: Rattus norvegicus
Source: Alliance of Genome Resources disease annotations
Evidence codes: IEA electronic annotation

An uterine benign neoplasm derived from the smooth muscle layer of the uterus.

Associated genes (13):
- Col6a3 (collagen type VI alpha 3 chain): marker via orthology, IEA based on COL6A3 (Hsa)
- Col4a2 (collagen type IV alpha 2 chain): marker via orthology, IEA based on COL4A2 (Hsa)
- Nuak1 (NUAK family kinase 1): implicated via orthology, IEA based on NUAK1 (Hsa)
- Ada (adenosine deaminase): implicated via orthology, IEA based on ADA (Hsa)
- Dapk1 (death associated protein kinase 1): implicated via orthology, IEA based on DAPK1 (Hsa)
- Bet1l (Bet1 golgi vesicular membrane trafficking protein-like): implicated via orthology, IEA based on BET1L (Hsa)
- Tsc2 (TSC complex subunit 2): implicated via orthology, IEA based on Tsc2 (Mmu)
- Gstm5l (glutathione S-transferase, mu 5-like): implicated via orthology, IEA based on GSTM5 (Hsa)
- Irs1 (insulin receptor substrate 1): marker via orthology, IEA based on IRS1 (Hsa)
- Ntm (neurotrimin): marker via orthology, IEA based on NTM (Hsa)
- Col4a1 (collagen type IV alpha 1 chain): marker via orthology, IEA based on COL4A1 (Hsa)
- Tnrc6b (trinucleotide repeat containing adaptor 6B): implicated via orthology, IEA based on TNRC6B (Hsa)
- Gstm2 (glutathione S-transferase mu 2): implicated via orthology, IEA based on GSTM5 (Hsa)

Further genes annotated to more specific terms (1):
Bcl2l1

Identifier: DOID:13223
Synonyms: leiomyoma of corpus uteri; plexiform leiomyoma; UL; uterine fibroids; uterine leiomyoma; uterus fibroma
Parent terms: is a fibroma; is a uterine benign neoplasm; is a leiomyoma
Child terms with annotated genes: subserous uterine fibroid (1); uterus interstitial leiomyoma (1)
